# MYT1 (myelin transcription factor 1)

Organism: Homo sapiens
Source: ChEA3 tissue library, retina
Content: genes co-expressed with the factor in samples of this tissue

Co-expressed genes (300):
ADARB1, SEPTIN6, CELF4, ATCAY, PAK5, MAP6, CECR2, ZDHHC8BP, FAM219B, ASTN1, PDE9A, UNC13A, MAST1, MGAT3, CACNG5, KCTD15, ATP9A, EPB41, RHBDL3, VSTM2B, PAK3, CADM3, GPRASP3, FAM168A, PPM1E,
PDZD4, RUNDC3A, GABBR2, ABAT, NLGN4X, MSI1, CACNA2D2, RTN1, KLHDC8A, CASTOR3P, GABBR1, DNAAF9, KCNAB3, MAPT, ZNF776, GLRA2, CDK5R1, PIP4K2B, PAIP2, SLC35F1, ZNF423, SEZ6L, ANKS1A, KCNQ2, PCYT1B,
ITSN1, ZNF521, MAPRE2, ANP32A, SSBP3, AFF2, MCF2L, SRRM3, RAB11FIP4, RUFY3, TTYH1, ATL1, TCEAL5, TMEM35A, VEZF1, TOX3, JPH4, ZSWIM5, PHYHIPL, LGI4, SETBP1, CORO2B, DLG3, MATCAP1, ZNF577,
GDAP1, IGLON5, EML1, CELF3, ZNF671, TAGLN3, GABRA3, CELF5, PHLPP1, DSCAM, BCOR, RGS16, PJA1, CNTNAP4, NGRN, SUGP2, BMERB1, ZNF821, ARK2C, ATXN7L3B, LETM1P2, CD200, CTCF, MPO, SLC8A2,
NOL4L, CDH20, INPP5F, ZCCHC12, NLGN3, GPRASP2, CHGB, ZNF302, CHRNA4, CPLX2, NEXMIF, KIZ, SLITRK2, COX20, ZNF536, ACVR1B, ZNF135, TERF2IP, DLG2, NSG2, ZNF606, ELAVL3, LRRC49, RALGPS1, ZNF337,
MARK1, NRCAM, VSX2, TRIB2, AGAP1, RAB3C, RND2, SAMD14, ESRRG, RGS8, BTBD3, CHD6, TCEAL7, ADCY1, TENM1, SHISA7, CRMP1, NOVA2, NALF2, ZNF418, GDI1, ATP6V1G2, MAP2, SORCS2, NEUROD1,
KIF1B, GABRB3, CBFA2T2, SYT13, TMOD2, CELF6, SALL3, MRFAP1L1, KLC1, TMEM121B, ZNF134, TRAK1, ZNF609, PRPSAP2, GPBP1, RNF146, PLEKHA6, PPP1R16B, EPM2AIP1, PEG3, CTNND2, PRKACB, CLASP1, KMT5B, DCAF8,
RAX, SCRT2, BRSK2, PREX1, SCG3, EZH1, TRIM52, SHD, ZNF512, TMEM151B, NCAM1, GPM6B, COPG2, ZKSCAN2, CLASP2, DOP1A, RP4-669P10.19, PHF21B, HUNK, PNMA3, RIMS3, DCLK2, KAT6A, DCLK1, C3orf70,
SV2A, MYO15B, SUPT7L, CBFA2T3, GDAP1L1, INA, TUB, APBB3, ZIM2, FXYD6, PTCH1, ZNF772, ARID3B, TRH, IQCN, BSN, KCTD7, CILK1, BTRC, SPTAN1, GRIA1, BPTF, TBX2, FAM168B, DPYSL5,
CTBP2, TRIM9, HNRNPDLP4, SNN, LINGO1, ULK3, MTURN, RHOT1, LRRC37BP1, HMGN1, ZNF641, SRRM4, PARP6, DIPK1C, ST8SIA3, MEIS3, YPEL1, LRRC37B, MAGEE2, SOBP, NRXN2, SEMA6A, PTPRO, PKIA, PCDH19,
HMGN3, VASH1, UNC5C, DYRK1A, KAT6B, SPIN3, OFD1, AGO4, HTATSF1, KIAA0232, ACTL6B, GPRASP1, RIMS4, SLC25A14, RNF144A, STMN4, CTD-3018O17.5, TFAP2B, PPFIA2, MSI2, MGARP, CCDC136, NUDT3, TMCC1, SYT11,
SEPTIN3, RNF112, GDPD2, ZNF532, ZNF516, SRGAP3, KIF5C, AL008723.1, PROX1, TSPOAP1, CHTOP, CEP15, ZDHHC17, KIF3A, ZNF253, KIF3C, ACKR1, EVL, NNAT, CHD5, CNTNAP2, POGZ, MLLT11, DTX1, YTHDC1
